Organism: Homo sapiens
Source: Harmonizome dataset GO Biological Process Annotations 2023
Set type: biological process
Association: gene-biological process associations from curated gene annotations
Measurement: association by literature curation

Genes (538):
ABI1, ACTB, ACTL6A, ACTL6B, ACVR1B, ACVRL1, ADAM10, ADAM15, ADAM22, ADAMDEC1, ADAMTS1, ADAMTS8, ADARB1, ADGRB1, ADGRG1, ADORA3, ADRA1D, AGR2, AGR3, AGTR2, AICDA, AKR1B1, ALDH1A2, ALOX15B, ALOX5,
ANGPT1, ANP32B, ANXA6, APC, APLP2, APOA1, APOBEC3A, APOBEC3B, APOBEC3C, APOBEC3D, APOBEC3F, APOBEC3G, APOBEC3H, APP, AQP11, ARHGDIG, ARID2, ASTL, ATF5, ATG101, ATG13, ATP8A2, AVPR2, AXIN2, AZGP1,
BARD1, BCL6, BCL7A, BCL7B, BCL7C, BICRA, BICRAL, BLM, BMP10, BMP2, BMP4, BMP5, BMP7, BMPR2, BNIPL, BRCA1, BRD9, BRINP1, BRINP2, BRINP3, BST2, BTBD18, BTG1, BTG2, BTG3,
BTG4, CAPRIN2, CBFA2T3, CBLL1, CCAR2, CCDC125, CCDC85B, CCL23, CCL3L1, CCN2, CCN3, CCN4, CCN5, CCN6, CD164, CD200, CD33, CDA, CDC6, CDC73, CDH13, CDK10, CDK6, CDKN1A, CDKN1B,
CDKN2A, CDKN2AIP, CDKN2B, CDKN2C, CDKN2D, CDKN3, CDT1, CEBPA, CELF1, CER1, CGREF1, CGRRF1, CHERP, CHMP1A, CHMP1B, CHMP2A, CHMP2B, CHMP3, CHMP4A, CHMP4C, CHMP5, CHMP6, CHMP7, CIB1, CLDN19,
CLDN3, CLMN, CLU, CNOT7, COL18A1, COL4A3, COPS8, CRK, CRLF3, CRYAA, CRYAB, CSNK2B, CTBP1, CTBP2, CTCF, CTNNB1, CTTNBP2NL, CXCL1, CXCL8, CYP1B1, CYP27B1, DAB2IP, DACT2, DACT3, DCBLD2,
DCSTAMP, DCUN1D3, DDAH1, DDX3X, DEFB118, DELEC1, DHRS2, DIS3L2, DLG3, DLG5, DLL1, DLL4, DNAJA3, DNAJB2, DRC4, DRD2, DSCAM, DUSP1, DUX4L1, DYNLL1, E2F7, EEF1E1, EI24, EIF2AK2, EIF2AK3,
EMILIN1, ENO1, ENPP1, ENPP7, EPHA4, EPHB2, ERBB3, ERBB4, EREG, ESR2, ETS1, F2R, FABP3, FABP6, FABP7, FBLN1, FBP1, FGFBP1, FHL1, FKTN, FLCN, FOXO4, FOXP3, FRMD5, FRZB,
FTH1, FUZ, FYRD1, GATA3, GDF2, GET1, GJA1, GLMN, GML, GMNC, GMNN, GNG4, GPER1, GPLD1, GPNMB, GPR15LG, GSDME, GTPBP4, H2AC6, H2AC8, HGS, HMGA1, HNF4A, HOPX, HOXC9,
HOXD10, HPGD, HRAS, HSPA1A, HSPA1B, HTRA2, HYAL1, HYAL2, IFI35, IFIT3, IFITM1, IFNK, IFNL1, IFNLR1, IGFBP3, IGFBP6, IGFBP7, IL10, IL1A, IL1B, IL6, INCA1, ING1, ING4, ING5,
INHA, INHBA, INSM1, IP6K2, IRF1, IRF6, ITGA1, ITGB1BP1, JADE1, JAK2, JAM2, KANK2, KAT2B, KLF10, KLF11, KNG1, LDOC1, LILRB1, LMNA, LPCAT3, LPXN, LYN, MAGI2, MALSU1, MAP2K1,
MCIDAS, MDK, MDM4, MEN1, MIA3, MINAR1, MMRN2, MSX1, MT3, MUL1, MYBL1, MYC, MYH9, MYL2, MYO16, MYO1C, MYOCD, MYOG, NACC2, NAIF1, NCK2, NDRG3, NDUFA13, NDUFS3, NEURL1,
NF2, NGF, NHERF1, NIBAN2, NKX3-1, NLRP2B, NME1, NME6, NOS3, NOTCH1, NOTCH4, NOX4, NPM1, NPPB, NPR1, NR1H2, NR1H3, NR4A1, NRG1, NTRK1, NUDT6, NUP62, NUPR1, NUPR2, OPRM1,
OSGIN1, OSGIN2, OSM, P3H1, P3H2, P3H3, PACRG, PARK7, PBRM1, PDCD5, PDE3B, PDPN, PDS5B, PHB1, PHF14, PIM2, PIN1, PINX1, PIWIL1, PIWIL2, PIWIL4, PKD2, PLAAT4, PLG, PLPP1,
PLXNA1, PLXNA2, PLXNA3, PLXNA4, PLXNB1, PLXNB2, PLXNB3, PLXNC1, PLXND1, PML, PODN, PODXL, POU1F1, POU4F2, PPM1D, PPP1R13B, PPP1R9B, PPP2CA, PPP2R1A, PPP2R5C, PPT1, PRAME, PRDM11, PRKRA, PROX1,
PSRC1, PTEN, PTHLH, PTK2B, PTPN14, PTPN2, PTPN6, PTPRJ, PTPRK, PTPRU, RACK1, RAF1, RAPGEF2, RARG, RASA1, RB1, RB1CC1, RBBP4, RBBP7, RBM5, RERG, REST, RFPL1, RGCC, RHOB,
RIPOR2, RND1, RNF139, RNF167, RNF2, RNF41, RPS6KA2, RRP8, RTN4, RUNX3, S100A11, SAV1, SCGB3A1, SCIN, SEMA4D, SEMA5A, SERTAD2, SERTAD3, SESN2, SFRP1, SFRP2, SFRP4, SFRP5, SH2B3, SH3BP4,
SHH, SINHCAF, SIPA1, SIRPG, SIRT1, SKI, SLIT1, SLIT2, SLURP1, SMAD3, SMAD4, SMAD6, SMARCA2, SMARCA4, SMARCC1, SMARCD1, SMYD2, SOD2, SOX17, SOX4, SOX7, SPEG, SPHK2, SPINT2, SPN,
SPOCK3, SS18, SST, ST18, ST20, ST7L, STK11, STRN, SULT2B1, SUSD2, SUV39H1, SUZ12, TACSTD2, TAF6, TBX1, TBX5, TCHP, TDRD9, TENM1, TENT5B, TENT5C, TES, TESC, TEX19, TFAP2A,
TFAP2B, TFAP4, TGFB1, TGFB1I1, TGFB2, TGFB3, TGFBI, THAP12, THAP5, THBS1, TIAL1, TMEM109, TMEM115, TMEM127, TMEM98, TMIGD3, TNFRSF21, TNFRSF8, TNS2, TOB1, TOB2, TP53, TP53BP2, TP53I11, TP53I13,
TP53INP1, TP53TG5, TREM2, TSC1, TSC2, TSPYL2, TXNDC12, TXNIP, ULK1, UMOD, UTP20, VAMP3, VAMP8, VGLL4, VHL, VPS13C, VPS35, VPS4A, VPS4B, WARS1, WAS, WDR6, WFDC1, WFS1, WNK2,
WNT11, WNT16, WNT9A, WT1, ZBTB17, ZBTB49, ZBTB7C, ZNF268, ZNF503, ZNF777, ZNRF4, ZP3, ZP4

Gene set: negative regulation of cellular process
Any process that stops, prevents, or reduces the frequency, rate or extent of a cellular process, any of those that are carried out at the cellular level, but are not necessarily restricted to a single cell. For example, cell communication occurs among more than one cell, but occurs at the cellular level. (Gene Ontology, GO_0048523)
Link: http://amigo.geneontology.org/amigo/term/GO_0048523
